Compounds and their targets, DrugCentral
Organism: Homo sapiens

moexipril: ACE (inhibitor; mechanism of action; pIC50 8.59; enzyme)
cilazapril: ACE (inhibitor; mechanism of action; pIC50 8.7; enzyme)
perindopril: ACE (inhibitor; mechanism of action; pIC50 8.82; enzyme)
lisinopril: ACE (inhibitor; mechanism of action; pIC50 8.92; enzyme)
spirapril: ACE (inhibitor; mechanism of action; pIC50 9.1; enzyme)
zofenopril: ACE (inhibitor; mechanism of action; pIC50 9.4; enzyme)
fosinopril: ACE (inhibitor; mechanism of action; pIC50 9; enzyme)
ramipril: ACE (inhibitor; mechanism of action; pKi 8.342; enzyme)
delapril: ACE (inhibitor; mechanism of action; pKi 9.97; enzyme)
racecadotril: ACE (pIC50 6.5; enzyme); MME (inhibitor; mechanism of action; pIC50 9; enzyme); ECE1 (pIC50 8.1; enzyme)
proline: ACE (pKi 4.07; enzyme)
omapatrilat: ACE (pKi 8.22; enzyme); MME (pKi 8.05; enzyme); APP (pIC50 6.7; unclassified)
pralidoxime: ACHE (activator; mechanism of action; pKd 4.59; enzyme)
ambenonium: ACHE (inhibitor; mechanism of action; enzyme)
demecarium: ACHE (inhibitor; mechanism of action; enzyme)
distigmine: ACHE (inhibitor; mechanism of action; enzyme)
echothiophate: ACHE (inhibitor; mechanism of action; enzyme)
hexafluronium: ACHE (inhibitor; mechanism of action; enzyme)
acotiamide: ACHE (inhibitor; mechanism of action; pIC50 5.523; enzyme)
pyridostigmine: ACHE (inhibitor; mechanism of action; pIC50 6.44; enzyme); BCHE (pKi 5.46; enzyme)
rivastigmine: ACHE (inhibitor; mechanism of action; pIC50 7.43; enzyme); BCHE (inhibitor; mechanism of action; pIC50 7.52; enzyme)
neostigmine: ACHE (inhibitor; mechanism of action; pIC50 7.59; enzyme); BCHE (pIC50 7.22; enzyme)
galantamine: ACHE (inhibitor; mechanism of action; pKi 7.21; enzyme); BCHE (pKi 6.72; enzyme)
edrophonium: ACHE (inhibitor; mechanism of action; pKi 8.79; enzyme)
propentofylline: ACHE (pIC50 5.19; enzyme)
methoxsalen: ACHE (pIC50 6.12; enzyme); CYP1A2 (pIC50 7.398; enzyme); MAOA (pIC50 4.07; enzyme)
ipidacrine: ACHE (pIC50 6.18; enzyme)
dyclonine: ACHE (pIC50 6.74; enzyme); SCN10A (blocker; mechanism of action; ion channel)
velnacrine: ACHE (pIC50 6.79; enzyme)
eseridine: ACHE (pIC50 6.82; enzyme); BCHE (pIC50 7.92; enzyme)
thioctic acid: ACHE (pIC50 9; enzyme); SAE1 (pIC50 5.32; enzyme); UBA2 (pIC50 5.32; enzyme)
obidoxime: ACHE (pKd 4.67; enzyme)
bempedoic acid: ACLY (inhibitor; mechanism of action; pKi 5.69; enzyme)
pentostatin: ADA (inhibitor; mechanism of action; pIC50 10.8; enzyme)
fomepizole: ADH1B (inhibitor; mechanism of action; enzyme); ADH1C (inhibitor; mechanism of action; enzyme); ADH1A (inhibitor; mechanism of action; enzyme)
tinoridine: ADORA1 (antagonist; pEC50 4.987; gpcr)
trioxsalen: ADORA2A (pKi 6.133; gpcr); HTR2C (pKi 5.909; gpcr); MAOA (pIC50 6.08; enzyme)
acefylline: ADORA2B (pKi 4.56; gpcr)
etofylline: ADORA2B (pKi 4.76; gpcr)
mephentermine: ADRA1A (agonist; mechanism of action; gpcr)
